# UDP-N-acetylglucosamine 4-epimerase activity

Organism: Canis lupus familiaris
Source: Gene Ontology annotations
Aspect: molecular function
Evidence codes: IEA electronic annotation

Catalysis of the reaction: UDP-N-acetyl-D-glucosamine = UDP-N-acetyl-D-galactosamine.

Genes annotated directly (1):
- GALE (UDP-galactose-4-epimerase): enables, IEA

Identifier: GO:0003974
Parent terms: is a racemase and epimerase activity, acting on carbohydrates and derivatives
